Transcription factor: ZNF554 (zinc finger protein 554)
Species: Homo sapiens
Database: ChEA3 tissue library, endocrine glands
Content: genes co-expressed with the factor in samples of this tissue

Co-expressed genes (300):
KRT42P, POU2AF1, XKR9, MTND4LP30, CDHR4, MTCO1P40, CDRT4, RP11-267J23.1, CNR2, SLC13A5, AC004953.1, CENPK, DRAXIN, LHFPL5, MTCO1P2, FAM76A, ZNF564, GTF2IRD2, DUSP21, OR3B1P, KRTAP9-2, CLPTM1LP1, CRPP1, OR51V1, RP11-1137G4.5,
RP3-358H7.1, RP11-384D10.1, IGLVV-66, RP13-177J6.4, RP11-583F24.6, DUX4L25, GS1-54N10.1, NDUFA5P7, OR7A18P, OR9G1, RP13-644M16.2, UBQLN1P1, ARAFP3, IGKV3OR2-5, AP000648.3, FAUP1, OR1A2, RP11-321E2.11, UGT2A3P7, OR5W2, RP11-684B20.1, KRTAP4-2, AC012075.1, AC011753.6, RPL9P15,
RP11-468N14.10, AC037482.2, RP11-351E7.2, BOD1P2, OR5AP1P, RP11-72M10.5, AC106901.1, RP11-361A21.3, MTND4LP20, AE000660.21, DUX4L13, RP5-1068H6.1, OR4E1, OR51N1P, LCE2D, SAPCD2P2, ATP6V0E1P4, NPAP1P7, U82671.8, CTD-2613O8.1, CTD-2197M16.1, AC005178.1, OR4Q2, RP11-323C15.1, OR52A1,
SIGLEC30P, RP11-33E15.1, MRPL20P1, RP11-767C4.1, RP11-344G13.2, SSU72L3, MTCYBP5, FAM90A6P, KRTAP9-8, MED28P5, MED6P1, OR8H1, RP11-291O7.1, SOCS2P1, KRTAP15-1, SERPINB8P1, PDILT, RP11-421N10.1, OC90, AGGF1P9, RBM22P12, EXTL2P1, GRAMD4P5, RP11-617O8.1, OR52E3P,
SLC20A1P3, OR2G2, LRRC34P2, NDUFS5P6, RP11-432M8.10, RP11-662I13.1, RP4-657M3.2, KRTAP19-4, OR4C50P, AGGF1P7, RP1-21P18.1, GU182343.1, INPP5F, RP11-322A17.3, MARK2P10, OR10AG1, RP11-378N18.1, DRAXINP1, RP11-280K24.6, OR5BE1P, RP11-286H14.2, RP3-437C15.2, RP11-1277H1.3, H4C7, FTLP18,
AC005609.2, DEFB108D, OR5AC2, PAXBP1P1, PGAM1P13, RCC2P2, RP1-300I2.3, RP11-167H9.1, RP11-350G8.4, RP11-402G3.6, RP11-402P6.6, RP11-432M8.14, RP13-34L8.7, RP13-359K18.1, SLC2A13P1, AC083939.1, IGKV3-31, MTND6P14, RP1-281E18.1, RP1-91N13.1, RP11-932O9.3, RP11-12P19.2, MTND6P17, BTBD7P2, OR4X1,
BNIP3P2, CTD-2345H1.1, AC073465.2, RP11-360K13.2, AC092578.1, AZU1P1, OR10C1, PRAMEF32P, OR4S1, RP11-108M12.2, RP11-346K17.3, RP11-228O6.2, NR1H5P, CTD-2011G17.1, ELK1P1, RP11-24P24.1, RP11-25P11.2, LCE3E, RP11-303G3.10, OR7G2, RP11-630H24.4, RP11-738O11.9, RPL12P48, OR51P1P, RP11-385N17.3,
PRSS58, RP11-157E21.3, RP11-149P14.1, ADAM24P, DUXAP6, OR6C75, XTBD1P3, MTND6P11, AC098817.5, RP11-598F17.2, UBE2V1P4, HNRNPH3P1, OR4A11P, RP11-341A22.1, OR4A15, RP3-491M17.1, KRT128P, C5orf63, AARS1P1, RP11-715F10.6, MTND1P26, OR4T1P, OR4A9P, CFTRP3, CH507-236L23.4,
RP11-56P9.8, OR2AS2P, IGKV2D-38, AC008984.5, CTC-461H2.3, DEFA11P, FABP12P1, IGHVII-65-1, KRTAP9-3, PTP4A1P5, RBMY1A3P, RP11-499P1.1, RP11-587P21.1, RP11-5K16.3, RP11-670N15.2, RP11-672A2.7, RP11-864G5.8, RP13-324D24.1, SEPTIN14P17, SLC2AXP1, TUBBP11, XXBAC-BPG13B8.11, AC004987.10, CLUHP11, RP11-460E7.9,
CYP2C58P, OR4P4, DEFB107A, TRIM60P9Y, UBQLN4P2, FTHL17, MRPS16P1, MTND6P25, MSRB1P1, RP11-174C7.1, DUX4L20, DUX4L22, DUX4L23, DUX4L24, DEFB121, RP11-197O8.1, AF003529.2, RP11-488I4.2, AC010967.1, COX6B1P7, YPEL5P3, GAPDHP53, CH17-232I21.1, CRIPTOP1, RP11-557C9.3,
RP11-140I16.2, OR4A18P, RP11-622A1.1, RP5-1004I9.2, RP4-753D5.3, RP11-643A5.1, AC151960.1, RP3-455E7.1, RP11-80N2.2, AC008173.1, RP11-344N17.9, CTD-2206N4.1, CTD-2309H9.4, OFD1P18Y, RP11-593P24.4, RP11-5C23.4, AC027124.3, AC062016.1, AL591704.7, AP000351.1, RBMY2OP, RP11-265D19.8, RP11-321E2.12, RP11-450H5.4, WI2-88277B6.1,
APOOP3, RP11-657G5.2, RP1-81D8.5, RP11-131J4.12, RP4-562D20.2, RPS26P5, RP11-402D21.3, RP11-626K17.2, RP11-893G17.4, EXOGP1, RP1-73A14.2, RP11-158L12.2, RP11-627K11.5, AC010153.3, RBMY3AP, RP11-810P12.6, RP11-369J21.11, LLPHP1, AC009491.1, AC107399.1, RP11-119F7.6, RP11-275N1.3, RP6-166C19.22, ARAFP2, RP11-696N14.3
